Organism: Homo sapiens
Source: Enrichr library PFOCR Pathways 2023
Set type: genes read from a pathway figure of a published paper
Resource: https://pfocr.wikipathways.org/

Genes (18):
- AKT3 (AKT serine/threonine kinase 3)
- CAMK2A (calcium/calmodulin dependent protein kinase II alpha)
- CAMK2G (calcium/calmodulin dependent protein kinase II gamma)
- FBP1 (fructose-bisphosphatase 1)
- FLT1 (fms related receptor tyrosine kinase 1)
- FOXO1 (forkhead box O1)
- G6PC3 (glucose-6-phosphatase catalytic subunit 3)
- GYS2 (glycogen synthase 2)
- HK1 (hexokinase 1)
- PCK1 (phosphoenolpyruvate carboxykinase 1)
- PCK2 (phosphoenolpyruvate carboxykinase 2, mitochondrial)
- PDPK1 (3-phosphoinositide dependent protein kinase 1)
- PHKB (phosphorylase kinase regulatory subunit beta)
- PIK3CA (phosphatidylinositol-4,5-bisphosphate 3-kinase catalytic subunit alpha)
- PIK3CB (phosphatidylinositol-4,5-bisphosphate 3-kinase catalytic subunit beta)
- PLCG1 (phospholipase C gamma 1)
- PLCG2 (phospholipase C gamma 2)
- TFRC (transferrin receptor)

Set: PMC7411263 F6
Study: PMC7411263
